Regulator: VDR (vitamin D receptor)
Species: Homo sapiens
Database: RegNetwork

Targets (71):
OBSL1, FOXP3, APOA5, SOAT2, GNPAT, WDFY2, PLD1, CYP3A5, PHB1, BHLHA15, NR1I3, SH3PXD2A, CYP24A1, TPT1, HLA-DRB1, ZPR1, CDKN1A, HOXA10, MED23, BCKDK, INSR, BGLAP, UCP1, HINT2, CYP1A1,
IL10, GGT1, TLR10, ECH1, BANP, BPIFB1, DEPP1, PODXL, DDIT4, IL12B, MAT1A, CAMP, CDKN1B, HP, BHLHE40, DKK4, IDH1-AS1, TRPV6, PRL, ERBB2, SPAG8, ACAT2, MIR3188, PTH, CYP3A7,
AMH, PHF8, CYP3A4, CDH1, CYP7A1, ASAP2, TET3, CXCL8, CD14, NCOR1, IL2, CST5, TINAGL1, TNFRSF21, UBOX5-AS1, RNASEH1, SKP2, CALB1, IGFBP3, IL6, EGFR
